# antigen processing and presentation following phagocytosis

Organism: Homo sapiens
Source: Gene Ontology annotations
Aspect: biological process
Evidence codes: IMP mutant phenotype

Antigen processing and presentation which is initiated by uptake of antigen via phagocytosis.

Genes annotated directly (1):
- ARL8B (ARF like GTPase 8B): involved in, IMP PMID:21802320

Identifier: GO:0002747
Parent terms: is a antigen processing and presentation
